Organism: Homo sapiens
Source: DisGeNET, all sources
Class: Finding

Score 0.1 to 0.3 (8):
ACTA1, CFL2, HINT1, NEB, TPM2, KLHL41, LDB3, LMOD3

Disease: Fatigable weakness of distal limb muscles
UMLS: C4022585
